TRIM22 (tripartite motif containing 22) (part 2 of 2)
Homo sapiens, GTRD 20.06

Method: at least one ChIP-seq meta-cluster of the factor in the promoter, -1000 to +100 bp from the transcription start site

Bound genes, continued:
SP1 MEIG1 CCNT2 RGL2 RAB14 RHCE CDCA7L DCP1A TRGV5 EPCIP-AS1 TSPAN6 MICU1 LINC02733 ENSG00000259354 FAM78B ENSG00000272438 RP9P RCOR1 ENDOG CSTB PHACTR1 ENSG00000236617 LINC02614 BRK1 BRD2
SNRPD1 RPS6P17 PSTPIP1 TAB2 ENSG00000261522 SSH1 LOC124900473 TEN1-CDK3 RAD17 ENSG00000260729 KIAA0319 ABHD13 DYM NOTUM F12 KHSRP VTI1A SEMA5B DSN1 MX2 TNNT1 AC006435.3 WDR86-AS1 GOLM2 KRT18P46
SNX16 HNRNPC LINC00466 LZTFL1 LOC100422399 SYT12 USP34 AP002358.1 LITATS1 PCDHB13 KMT2C ZC3H12A PEG10 ACTR1B CCNG2 GK5 VPS35L TMA7 SPATA24 FAM225B PRDM4 MB PPM1G RPL32P3 IMPG1
AC074050.2 TAPBP ERGIC1 LINC02985 HDAC7 ENSG00000216523 CASC3 NAA80 ENSG00000267335 HERC6 ENSG00000282682 NUDT8 MYCBP2-AS1 ALDH5A1 ENSG00000257252 SRSF10 MIX23 OSGEP PCDHB2 AC025766.1 SNRPA1 ASCC2 SH2D5 ENSG00000261832 MS4A15
GNG5B ENSG00000258665 IL6R-AS1 RNF39 B9D1 NPY1R CD164 RN7SL736P PLSCR3 FAM220A C20orf204 SH3BP5L NEMF SLBP LRRC8C PCP4L1 GYS1 MIR4645 ENSG00000258404 C5orf47 CPAP ZBTB11 VTRNA1-2 CRABP2 PLEKHM1
SCNN1G MAPK10 MLKL H4C11 TMEM62 RNU6-952P ENSG00000254610 PPP1R37 MYL6 MIR4421 TECPR2 ZC3H11A TRIM13 SEC62 SPECC1-DT TRPC4AP CCDC6 KLC4 ENSG00000259003 RAB29 NOTCH2P1 MCL1 ADNP SND1 GRIN2A
AL356488.2 LIG4 AC129492.2 ACSF3 ZIC4 GADD45B MCPH1 ENSG00000237166 ENSG00000139323 MICB PNRC1 TNR ITGA7 VSIR ZNRF3 ACSS2 SLC15A3 PCCA UBTF THBS4-AS1 PIDD1 PSMB4 ENSG00000263453 RGS6 ENSG00000215177
LAPTM4A PLAC9P1 ADRM1 RHOQ TFR2 CBLL1 HOXB3 NBR2 PLS3-AS1 GKAP1 TTLL5 TTC21B ENSG00000258446 BRWD3 AC051619.6 SCAF11 ZBED5 IL16 INTS4 SF3A3 AC010761.6 LAIR1 LOC105375875 ZC3H7A MRPL13
ENSG00000256594 POU6F2 CDC42EP4 COMMD3 COMT FYTTD1 DENR ANK3 GNB5 TLCD3B AC242426.3 YEATS2 TIPRL MIR3613 CDRT15P3 LOC101927822 PALS2 SUSD3 PSMD2 ATP6V0D1 SC5D ENSG00000236569 KDM3A RNU2-37P SRGAP1
FXR2 ENSG00000235084 EME1 TCEANC TRBV29-1 ENSG00000245322 CCDC3 CEP76 NADK2 NECTIN1 ZNF589 EXOSC6 IRF9 TP53 DAB1 AC090826.2 SYCE3 STX1A TGFB1 LINC01511 IVD BEND3 SBDS LTB4R2 ZNF3
LIX1L-AS1 LINC01091 CCDC24 PCDHB10 INKA2 FTCD TAS1R1 CCDC66 ECI1 PITPNM3 RAG1 CASP6 MSANTD2-AS1 H1-10 SLC25A1 LOC107984643 CNIH1 BACE2 RPL5P11 FMR1-AS1 PCAT7 C19orf12 COPZ1 SNX25 PDE7B-AS1
A1BG-AS1 DPH6 NIT1 AP003396.3 ENSG00000272205 MEF2C-AS1 PNO1 CASP8 SLC4A5 PSMC5 ENSG00000237054 PADI2 CFL1 WEE2-AS1 UBASH3B RNU6-409P SAILR TAGLN2 CDK18 UBAP1L ENSG00000159216 LRRN3 AC003991.1 TPM4 RNF10
ENSG00000280890 MIR7153 PACRGL AP001107.2 CRYBG1 AC093904.1 GIGYF2 FIRRE TMC8 ARL2-SNX15 SEMA6B CEACAM7 TKT H3P1 AC015849.2 CCT6B SSR1 AC022778.1 RPL23AP21 TSC2 MIR7-3 CENPS SPAG9 COMMD9 CNN2
NADSYN1 ATP6V1B1-AS1 OLFML3 KIF2C INSYN2B UFM1 MSMP NEURL2 AC004837.2 TNS2 SCN4B BYSL INTS6L-AS1 IL34 ENSG00000279747 LDLRAD4 NOX4 NKIRAS2 ADORA1 MAFG ENSG00000261416 RPS4X LINC01852 NPLOC4 TACC3
C19orf25 ZBTB25 ZNF366 C15orf62 PRPF4 NLRX1 ZDHHC6 PRKCZ-DT LINC01347 SLC16A9 PLEKHF1 KHDC1 PKD1L2 PCBP2 FBXO3 NFKBIL1 NELFCD SLC36A3 ACHE SLC9A1 ACO2 AC084809.1 FANCI CARM1 ENSG00000100101
USP15 PFKFB2 VAC14 ENSG00000238164 ENSG00000255054 FEZ2 PDCD7 AP001437.1 EI24 GRAMD1B ENSG00000214106 AL009181.1 FRG1 LINC02965 TEDC1 ZNF148 RN7SL558P ENSG00000273345 LINC02458 CAPS2 CDC37 ENSG00000197536 MTCL2 RNU5B-1 ABT1
PRMT1 GORASP2 IER5 KCP SSPN-AS1 CFAP46 PKP4-AS1 LDLRAP1 CHMP4A SIK3 DEFB121 RCVRN RELT UCHL3 MEST GABPA MEF2D SATL1 CHD1L CSGALNACT1 LOC730668 AGAP3 CCND1 EGLN2 SNRPD2
SLCO3A1 ZFYVE27 SH3BP1 FEN1 GPATCH4 SLC6A4 EPRS1 TUBGCP4 KIF22 TAF5 RPEL1 TAMM41 CNPPD1 ZFAND3 NPEPPS CARMIL1 TAF8 HSD17B14 AC006450.1 CDCA8 MTCH1 LNCOC1 ENSG00000267239 CCDC177 RETREG2
FHIP2B GEMIN7 LGI4 VPS11 SFI1 DNAH7 HSPA2 DPY19L1 IGFBP3 IBA57-DT PAIP1 CNNM3 EIF3B NME6 RPP14 ETAA1 BPTF LCN8 ENSG00000235013 MDM4 RNA5SP158 TRBV20-1 MRPL11 PCDHB17P KDM3B
SCTR-AS1 DALRD3 QDPR TEP1 SPOCD1 ENSG00000260624 WFDC3 ANKRD62 NOL9 LRCH1 CCZ1P1 ARAP2-AS1 RAB11B THBS3 PDGFRA TSNARE1 SYCP2 MAST1 RARS1 ENSG00000275406 AC015813.1 CSK RPL35A ITGB2 CHRNE
USF1 ENSG00000260714 DVL2 REPS1 NDRG4 TRAV39 ATXN1L NOP35P1 MUC3A MIR22HG EIF2S3 ENSG00000253669 AL161668.1 SLC29A3 RPS7 ARIH2OS CDK5RAP3 DGKA NDUFAF3 C1RL DMPK PXK PCDHGB1 SCN1A ESCO1
PNPLA4 B3GNT7 ENSG00000260213 AP4E1 ENSG00000267395 IL23A ENSG00000236504 CLPTM1 MYCBP2 MIR6815 LINC01562 AUNIP SAMD9 ENSG00000253633 RAD51AP1 CHMP7 DNAJC16 PLEKHA4 ARPC5 ZBED6 AP000786.1 NDUFA11 SNRPE ENSG00000169093 JAG1
NAGK CASP4 PRRC2C CCDC12 NACC1 UBE2D2 GFI1 MTHFD1L BCAS3 ENSG00000245526 AL133396.2 GMPR2 NTMT1 ENPP3 PHF21A CALHM5 SMPD4BP CILP PCDHGA11 CWC15 TUBB8P1 GREB1 ENSG00000267591 C12orf75-AS1 OLFM2
ENSG00000251079 ENSG00000228624 ENSG00000251151 MFF SAP18P1 ATP8B2 ENSG00000227141 ABCB6 DDX11L5 TMEM232 H2AC21 ALG3 AL357127.1 S100A2 RNU5D-1 ABCB10 CCNI R3HCC1 AC011511.3 KCNB1 FOXM1 FGF7 PRMT6 POLR2J C14orf93
MTF1 ENSG00000142539 CCDC32 ELK1 ENSG00000273537 SMIM12 EGLN3 TSLIG3C CCNB3 ZNRF1 ENSG00000253771 C1QBP PIGW LINC02303 EXTL3 LINC01703 NDUFV1 RPL39L ARTN FKBP10 RBM15 AC004771.3 SLC12A9 PTRHD1 MBD5
TANK FNDC3A PRDM11 C5 CABLES2 CTC1 AKAP7 CALCRL PTPN6 NAB1 COL1A1 AC012213.4 LOC101927018 EZH1 ENSG00000268061 JUNB AC017104.1 ZWILCH LPCAT4 HAUS7 NOXA1 TRAF4 ZMIZ1-AS1 STX1B LINC01339
ZNF443 PLA1A EFHD1 NOL3 MALAT1 ENSG00000221514 IGLV1-36 CTNNA3 SGK1 GATAD1 AC245884.8 AUP1 POP4 CD86 CORO1C PDZD2 ETS1-AS1 ENSG00000272617 SMC4 TOMM22 GPER1 FBXL8 TIPARP ABCC5 RPL5
NVL YTHDC1 ENSG00000255606 AC011445.2 SDCBP2 ILF2 ITGA9 CHLSN HSD3B7 LINC01152 ENSG00000283263 RABGGTA NCBP2AS2 ZNF227 RBKS VPS33B-DT FAM50B NRG4 DAP-DT ILF3 CPEB2-DT ZNF451 DHX33 FO704657.1 PCGEM1
CLTC ENSG00000233975 PITPNB PTCH1 DIAPH1-AS1 ARSG OBSCN-AS1 FYN ENSG00000186369 AC116036.2 TPH2 FABP5P3 ZEB2 TSR3 MRPL55 PSMB9 EPPIN AC010335.1 EID2B TET2 NUS1 CCR5 ENSG00000280331 ZFP36L1 RBM19
MCM5 CCDC88C POFUT3 RN7SKP9 NRSN2-AS1 SLC7A7 ALOXE3 CYC1 GRAMD2B WNT1 IPO9-AS1 LYRM4 MARVELD2 EFTUD2 EEFSEC LINC00937 MIR152 PFKFB4 CNTNAP1 SMG6 PLD3 H2AC8 DRAM1 MED13L VSIG1
EXOSC3 RN7SKP152 ATP2C1 COL6A4P1 RNH1 ENSG00000276685 ANXA2 HTR7 CACTIN ENSG00000255045 CLK2 IGLV1-51 KIF3A AHSA2P API5 PRDM16 ENSG00000267740 LINC01864 BSG ST13 SMAD5 SNAP91 AC018761.2 MARCHF9 TRGV5P
TMEM37 ENSG00000204188 HCG9 NDUFS2 KRT223P VPS4A LRRC3-DT UBE2V1P4 ENSG00000232104 POLD1 RMI1 PRSS12 DENND3 PCBP1-AS1 PDZD7 UBXN4 ENSG00000203321 ZNF775 ENSG00000259670 AC245014.3 EMC1 SNORA17A RSPRY1 MUC13 UBE2Q2P13
CENPP GRIK4 CCAR1 ORC4 AC010883.1 FCRL3-AS1 ZNF852 ATP13A5 FAM209A SBF2-AS1 FAR2-AS1 ENSG00000261071 PSMD3 HYAL3 BLOC1S5 ZNF184 HACL2 AL121845.4 HNRNPH2 ENSG00000280194 FMO4 ARF5 CCDC83 GRK5 AC009320.1
PDS5A SCARB1 SUSD1 NINJ2-AS1 CST9 CTNNBL1 TRAIP MLLT10P2 C17orf58 ANXA2R GPR35 AP003119.3 PMFBP1 SEMA4G TMEM198B PIM1 CA2 SUV39H1 KMT5C MTMR12 APEX1 CLPTM1L CISTR SUGT1P3 RAD9A
NUP85 LINC03146 ZBED5-AS1 FADS1 ZBTB1 USP9X SNX10-AS1 DCLRE1B GAS1RR PAN2 HLCS TRAPPC12 AC106874.1 PRKCSH FLJ33534 ENSG00000279708 ENSG00000267314 CEP164 ZNF385A ENSG00000272250 TBCK NKD2 FAM107B ANKRD53 ENSG00000247699
DDX11L2 RAB21 PTMA WASHC2C ABCA17P NMT1 NUDT4 CPEB2 TNNI2 AC025437.4 ENSG00000267299 ENSG00000283143 MC3R ARHGDIA MRPL27 ENSG00000238166 DPP3 HIBCH MKRN2 GDF11 NAA20 IL5 COG3 BCL6B NUCKS1
PLAC8 CDV3 PCDHGB5 GCLM LINC01140 RAB8A PSMD7 CALCA NR2F6 NME1-NME2 TNFRSF14 RAPGEF6 MRPL38 UTP6 ENSG00000280022 MISO1 ADD1 CDK2 ENSG00000111850 ENSG00000277427 AL162253.1 POLR3B KDM4C LAMC3 LINC01322
EIF1 APOL2 ENSG00000215440 ZNF491 LHX2-AS1 SNORA74C-1 TUBA1B DHDDS NUB1 KMT2E ENSG00000272800 RABGAP1L GLOD5 DYNLL1 ENSG00000246263 AP4M1 RPS19 MRPS30 RNU1-38P DIRC3 SF3A2 TMEM266 AC005519.1 CORO7 NTSR1
HCP5 NOL7 ENSG00000226822 LPCAT1 TMEM106C NCOA5 ENSG00000224086 RPS3A REX1BD TMSB10 ZBTB33 BX284668.6 ENSG00000249773 STOML1 RBM45 SETX AP001267.2 ENSG00000233825 ENSG00000237158 SLC9A4 ENSG00000270347 TTLL1 LAMA4 UBE2H HNF4G
RN7SL444P ENSG00000254635 ENSG00000167807 LRRC74B ENSG00000196295 LAMC2 PALM JPH3 LOC101929609 GPR107 ENSG00000260173 AQR AHSA1 TOX4 RSAD1 SLC20A1 TOM1L2 AC004825.2 GUSBP1 PKN1 DOC2A MTUS1 B4GALNT1 MAPK3 MMP16
CYP2E1 ENSG00000280916 SYS1-DBNDD2 ST6GAL1 FBXL17 AC078929.1 ZNF516 TRAV8-4 DAAM2 MIR4672 DGKQ RPL26 TRAPPC6B ENSG00000235366 KIFBP PLEKHH1 CDH23 IQSEC1 SIRAL1 FSTL3 PALM3 COMMD3-BMI1 ENSG00000232202 MAP3K7CL PRKAR1A
ZNF638 NTHL1 MIR3199-2 AC006960.3 GGH MYO9A FOXK2 NDST3 GBA1 NFKBIA IRAK2 RPL27 KLHL32 AC118754.2 AC106739.1 NDUFA6-DT FSAF1 NSMCE4A NOP53 GAREM1 RPF1 Z82214.1 HM13-IT1 LINC00240 AC121764.1
RAD50 ATP6V1A ENSG00000249819 ENSG00000231207 ZFYVE26 B3GALNT2 SAR1A LARP1 SYT9-AS1 JAKMIP2-AS1 KRTCAP2 PLS1 AC025262.1 MIR567 ENSG00000228037 VIM ZNF610 POM121L2 RNU6-638P AC068418.1 AATBC FOXN3 AL732292.2 CUL4A ACOT7
DPM1 ALDH7A1 PIK3R6 ATP6V0A1 CHD2 RNU1-78P PCDHB8 ATP6V1G1 BTC FCHO2 SLC25A19 SMG1P3 IQGAP2 ENSG00000280303 ENSG00000242736 ZGPAT CLOCK ENSG00000231991 AC007601.2 AL136361.1 TMEM121 DDX3P2 PPP2R2A ISLR2 AEBP2
SDAD1P1 KDM1B ENSG00000249372 ENSG00000272446 GOT2 PLPP6 TMEM117 PPFIBP2 TMOD4 TAPT1 AZGP1P1 RIMOC1 ENSG00000283352 TIPE2 ENSG00000234233 APP HM13 SART1 AC103724.3 ENSG00000279588 ENSG00000264545 AC010319.5 H3P32 POLR2D CMTM3
TRAV26-1 ORAI1 MIRLET7I PIP5K1C ADGRE5 GABRA4 VTA1 NOTCH1 PRNT PIK3R3 ENSG00000259054 ENSG00000271949 RNF220 HCG25 ALDH1A2 AC017100.1 FAM221A DEK C6orf89 NT5C1A C1QL4 CSPP1 ENSG00000228262 ICAM4-AS1 RPL34-DT
ENSG00000237945 TMEM51-AS1 C3orf36 AC091271.1 NAV2 RHOBTB3 EFHB ENSG00000267140 WASF1 DNPH1 RNA5SP456 FBXW9 ENSG00000253966 AP003419.3 SARS2 ENSG00000229421 ZSWIM4 TMEM184A RAPGEF3 CMTR1 ENSG00000215296 LBH LOC107985792 SYS1 AC104411.1
RPL4 CTNNB1 GINS4 PIK3R5 IL4R TYROBP U2SURP USHBP1 MTRES1 GASK1B-AS1 ENSG00000260774 KEAP1 TNFRSF10B MIRLET7IHG NYNRIN YAF2 FLI1 CCZ1B PLCD3 GLT8D1 TAP2 HVCN1 GLDC SPICE1 HTR1E
DTX4 CATSPERD GADL1 GDF15 ENSG00000275944 IGHV1-24 LASP1 TIMCC METAP1 CLEC16A E2F4 CACNB3 ENSG00000273137 ITFG1 AC062004.1 CYB561 SUPT4H1 BNIP1 ENSG00000249755 USP2 ABHD12 ENSG00000272259 ENSG00000260702 MIR638 RNU6-1309P
ERLIN2 POU2AF3 MALL WDR73 SRSF4 TRMO LINGO1 NES VPS13C AL353732.1 AUTS2 SIK2 RAB37 ARHGEF3 ENSG00000253535 AL162591.2 PGAP3 RGS5 GSAP TLCD1 B4GAT1-DT FAM13A ATG4D LOC102723971 AC005537.1
ENSG00000232504 AAMDC MPND GLA PCDH10 IGLVV-66 MTMR2 COPS3 RNA5SP237 NETO2 LINC02615 FAAH2 ENSG00000280440 DNAJB13 LINC01849 ENSG00000282840 SYMPK ELMO1 PXDNL ENTPD1-AS1 AGAP2-AS1 CIAO3 UBE2E1 VPS36 ENSG00000259564
EXOSC5 SNORA16A IDH3A LCT-AS1 SGSM3 VMP1 WDR43 MDM2 ABCC10 RN7SL688P ZNF584 LINC02920 ANGPTL4 MPRIP CHD9 TCF7L1 RFC5 GMIP MZT2B MIR6075 CABLES1 MIR6781 SHLD1 TMEM243 CTSA
AP1G2 GRPR ENSG00000255326 PCDHB6 APOBEC3B CLSTN2 FRS3 TSC22D4 ENSG00000232874 IL2RB ENSG00000254536 PCDHGB3 ENSG00000250705 NDUFV1-DT AL035427.1 MIR3155A ATXN7L2 ODAD3 DSTYK CCDC144CP KIF11 KALRN AC090510.3 PKN3 TSPAN10
PHF7 SAMD11 GTF2IRD1 NCBP2L ZSCAN31 TUBGCP6 GPR3 ZNF341 GATA3 PPM1F C1QTNF6 DIRAS2 ENSG00000279472 NRTN CLEC2D RABAC1 CD80 ENSG00000254042 MROH1 MIR4512 BCAR3 H2AL3 RPS20P28 UQCC4 PNPLA7
MIR4500HG MIR550A2 HCG18 TRAV2 HSCB ZNF789 KCNN2 CYP2AB1P WDR41 ZCCHC4 TNS1 ACTB STAT4-AS1 FAM89B ZNF397 LRRC37A15P SDHD NBEAL2 RARA BMP8A IGHV7-81 MAPT DCUN1D4 TLN2 LRRC4C
AP4B1 TH2LCRR SLC4A8 STK17A TNRC6C-AS1 DPP9 RNVU1-14 NAE1 NLGN1 CTNNA1 GPR156 RPL23AP79 ENSG00000271855 AC133106.1 ENSG00000206417 ZNF843 SMG7 MTA1 AL590867.1 RTP3 ENSG00000216621 ENSG00000205361 ARL6IP5 RASGRP4 RSPH14
MIR6745 GIGYF1 TMEM200B AC079414.3 THAP8 TRAJ44 LRRC28 GRIN3B TMUB1 HOXA6 SPSB3 HAX1 FBXW5 GNL3L NRN1L TLR10 CASC11 ENSG00000254027 ARAP1 CD226 CRYBB2P1 TSG101 CDON ENSG00000237193 LPAR1
CD22 COMMD2 CDK14 AC025048.1 TMEM95 AC136475.5 IL13 MIR7974 SDCBP2-AS1 GRAMD1A CTSB ENSG00000257830 UBXN2A PHRF1 DEF8 SNRPB MED12 ABCA4 ENSG00000232983 TNFRSF8 PPM1H VPS41 PRSS56 LOX LOC127814295
ENSG00000237298 CELA3B DAPK2 FLVCR2 C4orf36 PLK3 GLUD1P2 NDUFAF1 CBLN3 VIRMA TGFBR1 LINC02268 HMGN4 CDR2 RNU6-288P ZNF221 GCLC RAP2A CAMTA1 ANKRD36 RN7SK CAB39 UST SAE1 BMP1
MOV10L1 RSBN1L MIIP SPAG1 CLDN1 MKNK2 H3P9 NPM3 TLR6 AC074032.1 BRD7 RUNX3 ENSG00000258469 FREM2 ALCAM TSEN54 SLC35F5 ERMP1 UNC45A RWDD1 EIF2B5 HAGH BCAS4 PFKFB3-AS1 AL121985.1
MIR153-1 NHLRC3 USP22 TREX1 CHM ACBD3 MAPK8IP3 UGGT1 SLC23A1 ATF7-NPFF RAB12 FOXA1 ENSG00000213888 SMAP2 FAM167A ATP7A ATP6V1G2-DDX39B PRPF40A ZFP64 NUTM2A-AS1 DKK1 ENSG00000235237 B4GALT4 COL13A1 OLFM1
LUC7L2 PLCXD1 ZNF343 TYW2 GAA CYBC1 RCCD1 NDUFB1 AL139807.1 RPS8 DMAC2L DDX39B CCL3-AS1 STX4 RNF216 NME2 ASB8 RPS16P6 SPRYD7 HDAC11 MIDN FSIP2 GANC MIR3130-1 AC005753.1
MCM3AP-AS1 NEDD8 RAB3IL1 PRO1804 ANXA6 PAXIP1 EEIG2 SLC19A2 DOLK FAM66B YJU2 ATOH8 GPR160 HRAS MCM10 GDF5 ALAD MVK IGLV3-32 ACTL8 RFTN1 TCAM1P SPNS1 AL356859.1 AL512380.2
UBE2Q2P1 BAG6 ENSG00000260233 SPATA20 CXXC4 ENSG00000270435 AHRR VWA5B2 LINC02944 UFC1 AC135048.3 CALR ENSG00000226942 YWHAH PHLPP1 ENSG00000226659 TACSTD2 CDC7 SRGAP3 TENT2 AC136431.1 ENSG00000279673 RASGRF1 TUBB8 TRIM59
MARCHF8 COL22A1 ENSG00000273341 MIR3663 RIMS3 CPED1 FAN1 ACBD4 TBKBP1 ENSG00000259338 TRGV7 LOC100128770 EIF4ENIF1 ENSG00000258881 RIF1 ABCB7 MYO1B PCDH1 OPTN DHH-AS1 FARSB NUBP2 LINC01074 TRBV8-1 CGRRF1
NOM1 ENSG00000259372 BCAM ENSG00000233352 GLRA3 FAM133B GATAD2B ENSG00000245330 DLG4 TTC33 NIPA1 KIAA0825 ENSG00000236352 P3H2 BLCAP NR2F1-AS1 AC005757.1 NTRK2 COG1 DGLUCY AC073508.3 TGFA LOC100507562 PCGF1 TRMT1
ATP5MC2 USP2-AS1 COX14 LMBRD1 MATCAP2 IL10RB ENSG00000273179 ENSG00000238221 ZFHX3 COMMD4 CLN6 RALGPS1 RFT1 SLC35E3 CUEDC2 ANKIB1 MINDY1 RPS23P5 ANKRD20A18P ENSG00000183586 GH2 EPM2A-DT IDUA AHI1 WHRN
STMP1 ABCD4 ZNF627 ELL ENSG00000259251 UTP23 YARS1 RGS3 POU2F1 AL355870.1 APPL2 MYLIP GATA3-AS1 TCERG1 KANTR SECISBP2L MARCHF5 TRAV36DV7 CDK11A LOC105371062 FLT3LG ENSG00000279886 MSC-AS1 STK10 JOSD1
RAB5A TRAPPC9 PHF19 ENSG00000225173 ARMC5 CASTOR1 POLD4 SDHAP3 ANKAR FAM157A SLC4A8-AS1 PLEKHJ1 ELOVL2 ENSG00000256448 PIK3CA TP53BP2 SMARCD2 RNF214 SELPLG ASB15-AS1 RPL34 GOLPH3 KIAA0319L LOC101929566 UBAP2L
ROBO3 TTLL12 ATG16L1 BOLL MIA3 ZNF892 SVIL GRM8 ERCC1 MOV10 NRXN1 IL12RB1 ENSG00000184414 AFMID ZNF385C LYRM9 BCYRN1 WDR5B AKAP19 PARM1 RAB33B TRIB2 ATG4B MYO1D H3P42
LARP7 AC135178.4 ENSG00000255533 ENSG00000279066 SNAPC5 LINC00229 PRSS35 ABHD14A VASP ZSCAN25 MAPKAP1 ELOA2 AC022098.4 AL355994.3 CAPN8 ENSG00000226747 ERP29 CWF19L2 HEYL TFDP2 DAO CARMIL2 DUSP10 AARS2 MIR3189
ENSG00000254854 CRYM RAP2C ENSG00000283142 KMT2D ADCYAP1R1 ENSG00000268186 CLK3 CHCHD10 ENSG00000250330 SNX8 EHD3 ANO8 RAB32 APBA1 RESF1 KAT2B SEPTIN9 ELAPOR1 ZRANB2-DT BBIP1 DNASE1 AP001432.1 FADS2 PFDN4
DMAC2 NDUFS6 OR12D3 IFT46 PNRC2 MYO1A TGM2 RALBP1 ENSG00000163156 PTGES2 NDUFC1 CHRNA1 ENSG00000230866 NUTM1 SLC12A5-AS1 TOMM40L ASB5 ENSG00000243491 RBM8A NUP205 AC008667.3 NR2C2 SOX6 BORCS8 LTBP4
NUP93-DT ITPR1 EDN2 MIR210HG COMMD6 AC022784.6 PLAC1 ACTR3B CIB2 SRD5A1 ENSG00000283186 USO1 ZNF84-DT ZNF616 ENSG00000259467 AP000769.2 BHLHE40-AS1 EARS2 NUDT17 OTOP2 PACSIN2 ZFAND1 VPS33B GLIPR1L2 C1orf210
NUF2 ENOPH1 ENSG00000217372 LOC124904411 KDM2B ETFDH STEEP1 FRMD6 TBC1D10A GTPBP1 KIAA1671 PI4KA AC016773.1 SLCO5A1 AC098828.2 ENSG00000225760 NABP2 ENSG00000268744 HNF4A-AS1 AC026401.2 SLC16A14 AL513327.3 TSC22D3 RN7SL209P MEGF10
TMEM258 REEP5 SCAND1 APP-DT RNASE11 NAMPT MACO1 TMCC1 CDK9 GAS2L1 MIR3928 GPRASP1 CEACAM1 CDC40 INPP4A EIF3I LRP4 RPL17-C18orf32 RN7SL698P YWHAE AC010401.1 ARHGAP1 ZBBX ENSG00000250195 AADAT
CREB3L2 ITIH4 SCAF8 GLI1 LINC01348 AC012313.9 ENSG00000120341 F13A1 VARS1 RHOT1 ZNF783 ADAMTS7P4 TMEM130 TRIP12 TTC5 AL592071.1 TMT1B GGCTP1 GARIN5A NBPF14 ENSG00000227508 RTN4RL1 PAPLN NR4A2 HTR1A
VKORC1 ARPC3 ENSG00000211808 RINL UTP3 SCARA5 HSD17B1 ENSG00000235021 VEGFA TRAV13-1 PRKCB AC008438.2 NMUR1 ENSG00000180071 DNAH14 ZBTB14 LY9 ZNF169 APTX LOC124901355 SLC49A4 STAG3 ISY1 MEF2C GAPVD1
TMEM156 CD37 ARHGEF2 HCRTR1 AC005972.3 LIMCH1 ENSG00000225510 SLC60A2-DT PCDHB3 MIR3185 CBX3P2 PHTF1 CZIB SEC11A IGLV3-19 LOC124906195 EEF2 ENSG00000226048 SF1 CHURC1 AGBL5-AS1 ENSG00000226840 MOB3A SLC41A2 RN7SL121P
C1orf105 TRIM41 JUN CEP70 EIF3H PTPRE PDE4A AL139412.1 MED28 CNBD2 ING1 CDT1 LINC02522 AP000944.1 TMEM50A SMG1P1 ENSG00000259763 IRF4 HUWE1 PSMB7 SLTM ATP6V1H MTX1 COPS2 KDM4D
RAC3 RN7SKP260 PHF20L1 SHOC2 ABHD14A-ACY1 PDS5B XIST HNRNPLL HNRNPUL1 SMIM29 ENSG00000223768 ANK2 IZUMO4 NT5C GTF2I NOL12 SLC22A7 PIP5KL1 SEC11C TES NSFL1C CEP135 ICE2 ENSG00000237265 CLUL1
ENSG00000269954 MTF2 LRRC37B PSMB8 BANP PTGES2-DT OVOS2P DYRK1A PAOX MSANTD2 ENSG00000281348 ELMOD2 DAGLA RNU1-8P SLC25A11 TRAM2-AS1 PLAC9 PREX1 RRP9 TFRC ENSG00000264300 EIF4G1 UBE2Q1 MYL5 CDCA2
ARSB MPIG6B PREP AC016722.3 FHIP2A ENSG00000267980 VRK3 DDX39B-AS1 TEX261 ZNF292 COG8 PCDHA8 CRYZ MIR193BHG TRAV18 PTK2B CSDE1 ENSG00000272282 ENSG00000241228 ISG20 ID3 RAD51D C10orf90 CBLN2 RNF216P1
ENSG00000268784 ASF1A ENSG00000220347 SCN3B ENSG00000279840 ARMH3 ENSG00000259474 TARID ACP3 USP40 ZFAND5 LDB1 WDR82 STAG1-DT TONSL MIR6821 AANAT SLC12A6 ENSG00000229539 SEPTIN11 AC093248.1 AC015911.2 GGA1 AL645941.1 FAR2P3
PPP1R1C EIF5B TRAPPC5 NDUFB11 C1orf52 DNASE2 UBA1 MAF1 PUM1 MPZL1 ZNF331 NAPSB RBM7 ENSG00000278893 HNRNPU DNAAF19 MLXIP AC073957.2 SUN2 LIN54 H2AC6 GPRC5B TMEM223 ALDH16A1 FAM168B
H3C9P SUGCT FBXO33 LONP1 TBL3 EPDR1 GAS7 SYNGAP1 ENSG00000225511 ENSG00000253269 ENSG00000250115 FOSB DHX34 FAM20B MPLKIP ABHD6 ABHD5 CEMIP2 AIDA IGFL4 MREG ACY3 STPG1 ECT2 ZNF114
LINC00933 GIMAP2 ALG1L9P TRAV5 GLTP PDE2A CACYBP U2AF2 ZGRF1 POMT1 LINC02068 AFF4 GORAB-AS1 MIR6718 TRGV9 POP7 RPL10 ENSG00000204860 ENSG00000225336 DDX11L10 ALG1 PCDHGA2 DGAT1 CHRNA7 SH3BP5
SNRNP35 MUCL1 PITPNM1 DUSP1 LINC01426 RPP40 CFAP126 MAP3K4-AS1 RBIS CDHR1 LINC02572 TRGV4 S1PR4 SERTAD3 AP000842.1 ENSG00000280068 ARHGAP4 NFKBIZ AC110769.1 BMS1P1 TMEM9 PCSK7 ATP6V1E2 LOC107986837 XTBD1
COP1 RN7SL521P PHOSPHO1 NIPAL3 PIERCE1 BAZ2A FEM1A ALOX12B AL691432.2 ATP6V1D SMC3 TMEM128 GLIPR1L1 ZNF593 ZBTB38 CHCT1 ENSG00000236255 PRICKLE3 KDM1A OCEL1 CD70 ABCA3 SLC43A1 ENSG00000254363 SREK1
NFKBIE STAU2 TMTC2 TM9SF1 GORAB ZBTB10 RNU6-883P MAP4K3-DT ANTKMT TTC34 MGLL SH3TC1 UBE3C NDUFB2 CLN3 CYP4A11 ENSG00000004866 ENSG00000272086 PSMD13 SH3GL1 ESYT1 MPST ENO1 ARMC6 ENOSF1
ELOVL2-AS1 KATNBL1 PAXBP1 ECE1 ENAH ENSG00000273432 ENTPD2 SAMD3 AC015795.1 LIMS1 UTP4 MYL12-AS1 ENSG00000249216 ZNF490 AC005523.1 FBXL3 ZNF569 MTBP KIAA1614 ENSG00000240180 LINC02980 KMT2A ATAD5 CFAP91 BUD31
TAF2 TMEM185B EFCAB10 IL1RAPL2 PIK3R1 FKBP7 ZFP62 PTPN11 DNAJB12 SAAL1 SMAD4 GPN3 ATAD3B CHMP6 CCDC88B MAPKAPK3 GHRLOS AP003068.1 ENSG00000235151 ENSG00000260420 ENSG00000177337 DPAGT1 LINC02236 CCDC51 TPI1
RILP MEIOB TRIM24 BMP7 ENSG00000141858 DCTN4 ENSG00000227008 RPLP2 YWHAQ SLC39A3 MANCR RNVU1-26 RNF187 ERBB2 HERC5 ADPRS GUSBP5 APAF1 ZNF554 RMND5A EXOC3L1 AC126773.6 SYNM ST3GAL4 ENSG00000262633
KLHL22 ENSG00000234174 TMEM87A AC005224.1 WBP2 CIRBP PKIG ENSG00000272384 ITGA10 DAND5 ANTXR2 AL157888.1 RPL26L1 RNY4 SCMH1 NABP1 LRRD1 STX16 LPIN3 AC117473.1 ADGRG5 ZNF256 AC078909.1 FXYD5 TPM3
COX6B1 RNF135 C16orf95-DT GBX1 ATP5PDP1 TBC1D2B CRLF1 ENSG00000278050 FOXO4 MED13 WDR6 ENSG00000280537 RRM1 DDX47 GSTA4 SHOC1 PARVB CDC73 HMSD LOC124900370 TRIM39 ADAMTSL5 LRRC37A3 CABP1 ENSG00000246095
AL163953.1 GON7 SFR1 USP28 IPO13 MAZ STAG1 FLVCR1 AKR1C2 MTAP ENSG00000253234 UBQLN2 LOC124900316 SPIRE2 GFI1B MATN1 ADD3 DDX23 POU2F2 LINC01159 SUPT16H ANGPTL6 DEGS1 POU6F1 MYLK
LINC01191 VCF2 FAM3C SNHG12 TMEM267 STK33 FTSJ3 SLC22A16 CA13 AL392046.1 CXCL12 AC010271.2 TUBGCP5 TYRO3 CES1 IL4I1 BASP1-AS1 CISD3 SYTL3 LINC01600 CD28 EIF4G2 LINC00970 ENSG00000271253 PRDX1
ANTXR1 UBE3B PCDHB11 AC008760.2 ENSG00000255292 HECTD1 CFAP65 RERG-AS1 SOCS5 MYO5B TMEM167B Z99572.1 OSBP2 ESR2 CCDC142 SGPP2 ESPL1 AL117378.2 C1QTNF1 ERBB3 PSMC3IP CACNA2D4 LXN ENSG00000280607 KLF13
LINC01625 PVT1 QTRT1 TMEM273 SDR39U1 TP53I3 NCAPG PCDHB9 AC103925.1 TINF2 MIAT SP3 ENSG00000233081 CCDC78 SLC75A1 RHBDF1 HIF1AN SACM1L ATF6 SUZ12 ENSG00000256861 TPD52L1 C5AR1 RSF1 SHQ1
CXXC1 SEZ6L PLCL2 ENSG00000248652 REPIN1 KRTDAP STAM-DT ZNF572 KCTD18 XPO6 PPP5C RPL31 AP001269.4 TMEM234 LCP1 MRTFA SERGEF TSSC4 RNU6-742P LOC124905134 PCP4 NDUFAF4 CD101 ENSG00000202360 ASGR1
UBE2V1 TGIF1 CDK12 INTU UNC5CL MAP2K1 LOC100507053 MDGA1 INSL6 LOC101927344 THBS3-AS1 FBXO4 SLC38A7 CALCOCO2 ATP6V1G2 MORF4L1 KLHL12 WASHC2A AMD1 ENSG00000197943 SCARNA2 GRIN2C ARV1 RGS22 RGS14
DHX16 TPM1 DTNA CERCAM PER2 GGA3 NR1D1 EXD1 ENSG00000266302 BLK GALNS IGHV7-34-1 SYNRG KCTD8 C4orf33 SCTR SUOX NDC1 SLC25A42 TMCC2 PSG2 LATS2 LHX9 RGL1 CD4
GAPDHP16 IGHV1-3 ENSG00000214222 PRPF6 LRRTM3 TEX53 CLASP1 SOX2-OT CFAP144 GHR DDX59 ENSG00000251461 AC011455.1 CNTN3 USF2 STEAP1 POLR1F AC093424.1 IGDCC4 DUS1L ENSG00000237126 RNU7-143P ENSG00000261067 ENSG00000270761 DNAJA1
NPR3 MGRN1 KMT2B LACTB ACKR3 ENSG00000260274 LINC01409 TUG1 ENSG00000278077 ENSG00000251357 CFAP276 MYT1L SAGE1 YWHAZ PEX10 AC020661.4 ZC3HC1 AL807740.1 BKGD PYGO2 ENSG00000274322 CDIPT ENSG00000227790 LARS2 NUP50
VTRNA1-3 ANKRD20A11P CWC25 ENSG00000234717 RPS6KA1 IDE CENPF CCDC149 ENSG00000225046 ABHD15 ENSG00000154874 ENSG00000220412 RAB3GAP2 SMARCD3 ENSG00000239944 RCC1 AC103702.1 SLCO5A1-AS1 AC003092.1 AL354707.1 ENSG00000253695 ENSG00000227383 RHBDF2 CYP1B1-AS1 SRFBP1
ALDH3B2 FPGS AC007834.1 CRHR1 ALOX12P2 ZNF324 TMEM108 ZHX2 UBE2O ENSG00000256514 PIP4K2C BTG3-AS1 ITGA3 AC254633.1 ENSG00000237753 ADAMTS3 ENPP7P8 DCAF13 NR6A1 ENSG00000248821 ARHGAP45 ENSG00000242507 SV2B TOMM6 RPS2P46
ADAR LOC105371789 C9orf72 LINC02898 CDK3 ENSG00000273049 REXO1 NOG KLC2 CATSPERG AL391069.3 H1-9P ATMIN LINC02118 POLR2C ENSG00000258253 ICMT-DT PRSS30P RAB7A AL645939.4 CCNDBP1 EPB41L2 LSM14A GGACT LINC00910
ROM1 EDN1 PXYLP1 ZNF213-AS1 UBE2L6 CARNMT1 UQCRB SUGT1-DT ODR4 LNPEP RAP2C-AS1 NCOA7 PCNX1 ENSG00000245552 SEMA4C SLC52A3 STK24 HJV LINC00620 DHRS13 ZFAND4 ZBTB12 FNTB CPEB3 GPKOW
TTC39A NAA40 PTPN13 RNU6-433P TIMM22 LOC101928893 CAPN10-DT AC025580.3 FBRS FMNL3 BHLHE22-AS1 ITGB5 ADHFE1 IFNWP19 FIBP ITM2C ENSG00000229228 TTC19 ASB6 GABBR1 MITD1 AL583722.2 ENSG00000235371 KLHDC4 ENSG00000184220
RFFL EPC1-AS1 HOMER2 ARL2BP FGFR4 SYP FAAP20 RNF141 TNFSF9 COPB1 FKBP4 INAVA CNIH2 ZNRF2 TEX55 MRPS17 SGPL1 ENSG00000260565 COX6CP7 NDUFAF6 ZNF414 MIR5787 GNB2 MPP2 TMEM51
AC243585.2 TRGV2 LINC00609 ADAM17 ENSG00000250264 HPX PDE5A SETD1A PRMT3 ENSG00000183308 AC104984.1 SYNE1 IGHV3-23 RND3 ZNF541 PRDM2 FBXL19 TSNAX-DT ZNF767P ADRA2A TMCC1-DT ENSG00000237557 GULP1 RNASE6 AC099508.1
AC011374.1 CPLX1 RALB FAM162A AL049597.2 TFEB ASF1B LINC02202 AC006974.1 ENSG00000257129 RPL10A HROB PMAIP1 PANK2 RNU4ATAC18P LOC124904522 HOXC5 TMBIM4 CTBP2 FBXO36 SCARNA16 ETS2 STRIP1 NMT2 RASGRP2
MRPL16 MFF-DT PLA2G4D CFAP68 XKR4-AS1 SFTPB RPL32 PDIA6 LOC102723701 RIOX2 ENSG00000273062 TCEA2 ENSG00000231154 AGBL5 AL355482.1 ENSG00000105793 ENSG00000236307 ORC2 ENSG00000231703 NOB1 TYW1 HNRNPL HSD17B6 IL6ST ACOX1
AC034102.6 CFLAR-AS1 PIGC NDUFV2-AS1 BSN DHX30 AIRIM BIRC7 CA8 KIFC1 HOMEZ SMARCA2 PRKAB2 LINC02093 CD8A TP53I11 AC010761.5 CASP9 DLL4 UQCC1 BCL2L11 GM2A TRIM11-AS1 NEDD4L IL12A
ARRDC3 PRELID3BP5 CILK1 ARHGAP42-AS1 ZCCHC2 CEP295 CSNK1G2 KCTD19 ENSG00000237436 ENSG00000275693 CAPRIN1 RAB4B SERPINA7 NCBP3 LINC00680 PRKCI RERG HLA-DMB ENSG00000273297 DNER AQP6 ICAM5 PTBP1 P4HA1 ZBTB7B
RELB DUSP23 RPUSD4 MCAM AC233992.1 PSMC2 ENSG00000254699 TCF7 PPP1CC MAP2K4P1 PCNP BPHL CAMLG SZRD1 BRPF3 FMR1 LOC101929408 IGLV3-21 KIFAP3 AC010894.3 AC068389.2 DHRS4-AS1 RAN PGAP2 TERF1
SIAH2 GATM AF233439.2 ERCC4 CDK7 KCND1 SUGT1 RBM28 CBR1 UBOX5 OMA1 ENSG00000236021 DPF3 TUBA4A VARS2 PPHLN1 SNORD55 PRDM9 CENPT WDR33 MDP1 ZNF511 PES1 RAB28 GPATCH3
AL137802.2 CTPS2 LINC02800 ABI1 HAS3 DARS1-AS1 MED23 SNX11 RPP25L PRLR MLXIPL SEC31A ENSG00000255234 FGFBP2 SDK1 ANKRD54 ZNF521 NUDC RNF150 GPHN DPCD ZNF608 SAMD10 INO80C DAB2
ENSG00000235636 LAMP1 HYAL2 FUNDC2 PCSK4 ADAMTS6 MMP11 NOL4 VDAC2 PABPN1 TMEM127 CCS SLFN5 PSME3 DYNC1LI2 AL445490.1 PFKFB3 ENSG00000178734 VAV2 MARCHF10 SH2D2A DBIL5P GDPD1 TLE5 INHBA
GNG5 NPDC1 MBTPS1 AFAP1 ATN1 ENSG00000280161 AC242426.2 NEK2-DT CNEP1R1 MZT2A AC064836.3 ENSG00000280320 TRAV10 RPL38 SLC4A4 SLC25A44 AKAP2 CRLF2 ARAP2 AC025165.5 AL451085.1 ENSG00000224886 LINC01550 ENSG00000214369 ANKRD63
ADAMTS17 RNU5A-8P SLC38A2-AS1 BRSK2 GORASP1 LMTK2 SIRT1 ZNF808 BAX THAP11 COQ3 ENSG00000226912 LOC124901582 ZNF213 HCFC2 LOC101927468 KIFC3 KRT18P12 SEC14L1 UBE2K MAPKBP1 GRN HLA-DRA LOC105369908 CCDC86P2
BLOC1S5-TXNDC5 MICALL1 STAM TTL AZGP1P2 ENSG00000277509 ERI3 HS1BP3 FCGRT NEK1 ENSG00000260338 ENSG00000217801
